microRNA set: C14orf165
Species: Homo sapiens
Database: miEAA, NPInter mature

microRNAs (1):
hsa-miR-106a-3p
